positive regulation of endoplasmic reticulum stress-induced intrinsic apoptotic signaling pathway (GO:1902237)
Mus musculus, miEAA, GO Annotations indirect mature

microRNAs (37):
mmu-miR-9-5p, mmu-miR-1195, mmu-miR-669f-3p, mmu-miR-466f-3p, mmu-miR-200a-3p, mmu-miR-195a-5p, mmu-miR-374b-5p, mmu-miR-292a-5p, mmu-miR-3082-5p, mmu-miR-217-5p, mmu-miR-204-5p, mmu-miR-15a-5p, mmu-miR-138-5p, mmu-miR-369-3p, mmu-miR-34a-5p, mmu-miR-669m-3p, mmu-miR-467f, mmu-miR-344e-3p, mmu-miR-324-3p, mmu-miR-3089-5p, mmu-miR-804, mmu-miR-290a-5p, mmu-miR-146b-5p, mmu-miR-344d-3p, mmu-miR-340-5p,
mmu-miR-199a-5p, mmu-miR-665-3p, mmu-miR-29b-3p, mmu-miR-339-5p, mmu-miR-22-3p, mmu-miR-10b-5p, mmu-let-7b-5p, mmu-miR-7b-5p, mmu-miR-706, mmu-miR-410-3p, mmu-miR-26a-5p, mmu-miR-10a-5p
